pulmonary venoocclusive disease
Rattus norvegicus, Rat Genome Database disease ontology annotations

A pulmonary hypertension that is characterized by pulmonary venous constriction or occlusion, resulting in pulmonary hypertension.

Identifier: DOID:5453
Synonyms: pulmonary veno-occlusive disease; pulmonary veno-occlusive diseases; pulmonary venoocclusive diseases; PVOD
Parent terms: is a pulmonary hypertension
Child terms with annotated genes: pulmonary venoocclusive disease 1 (2); pulmonary venoocclusive disease 2 (1)
Evidence codes: IDA direct assay; IEP expression pattern; ISO sequence orthology; ISS sequence or structural similarity

Genes annotated directly (10):
- Aplnr (apelin receptor): ISS from MouseDO
- Atf4 (activating transcription factor 4): IEP PMID:32209028
- Bmpr2 (bone morphogenetic protein receptor type 2): ISO from CTD
- Ddit3 (DNA-damage inducible transcript 3): IEP PMID:32209028; ISO PMID:32209028
- Eif2ak2 (eukaryotic translation initiation factor 2-alpha kinase 2): IEP PMID:32209028
- Eif2ak3 (eukaryotic translation initiation factor 2 alpha kinase 3): IEP PMID:32209028
- Eif2ak4 (eukaryotic translation initiation factor 2 alpha kinase 4): ISO from CTD PMID:24292273; ISO PMID:32209028 | disease progression, IEP PMID:32209028
- Erg (ETS transcription factor ERG): IEP PMID:32209028; ISO PMID:32209028
- Hmox1 (heme oxygenase 1): IEP PMID:32209028; ISO PMID:32209028
- Kcnk3 (potassium two pore domain channel subfamily K member 3): IDA PMID:32209028
